# IRF6 (interferon regulatory factor 6)

Organism: Homo sapiens
Source: ChEA3 tissue library, innate immunity
Content: genes co-expressed with the factor in samples of this tissue

Co-expressed genes (300):
CCL19, LBP, CXCL13, CFB, AF165138.7, CAMK2A, FCAMR, SERPINB7, CYP27B1, ADGRG2, SLC6A14, RPL7P41, EBI3, SMUG1P1, RP11-267M23.5, WDR72, ANGPT2, CLDN12, TBC1D9, C1RL, PLEKHG7, TNFAIP6, BMS1P17, AIM2, ITPR3,
USP28, COA1, JAK3, MYH11, CLDND2, ACHE, PLG, F11R, AOPEP, VMA22, GPR83, RP11-989E6.11, CDC20B, CTD-2568A17.1, ADAM28, RP11-274B21.1, WNT16, MYO3B, HLA-B, SP140, SLC19A4P, AC129492.1, ZNF843, NSUN7, CCDC198,
B4GALT1, IDO1, PVR, SLC24A3, MYH7B, SERPINB4, AC002310.11, BHMT, PRICKLE3, VWC2, LRRC77P, APOBEC3F, CCM2L, BSND, IL23A, BPIFB1, H2BC19P, TLL2, ELF3, ADM2, ADSS1, ORM1, ARL17A, CHP2, LIPC,
IGKJ2, TPI1P2, AMN1, RPS2P45, PTGES, ZNF81, DFFB, RBM43, HLA-A, TPD52L1, SLC22A14, CEP135, SNX10, RP11-432M8.5, CNTNAP5, FUT2BP, ADAM29, AL138479.3, ZDHHC19, MTND5P11, ADAM18, CASP8, STOM, RP1-130L23.1, PROX2,
ZCCHC9, G2E3, CEP295, IGHV2-70, ART3, RPL23AP65, LINC00431, AC000041.10, RP11-321E2.2, CES1P2, PMS2P11, OR7E21P, PCDHGA1, PRY2, PRY, NT5C1B, RP11-17M15.2, IGKV2-29, RP11-655M14.14, RP11-347H15.3, RP4-758J24.4, RP11-241F15.3, BUB1P1, AL008723.1, TRBVA,
MYCLP2, GS1-388B5.6, AC091813.2, RP11-98L12.2, RP11-627D16.2, NKIRAS1, GNAT3, PTP4A1P3, PHB1P15, TRBJ2-6, DYNLL1P4, CTF1, ASIC5, RFPL4AP6, IGHJ3P, SESN2, ZNF717, AP003068.18, TUBA4B, TUBB8P1, SPATC1, RP11-730B22.1, AC009413.2, RFPL2, ATP5MC1P3,
SPDYE18, RBBP9, RP11-1036F1.1, SEC14L6, RP11-333E13.4, BANF1P3, IGKC, CHRNA1, BTN3A2, ZNF619, IGFL4, RIMKLBP1, CLN5, AC004980.8, PCDHGB1, H2AC6, RP11-294O2.1, FAM209B, RINL, CSF2RB, LCN8, IDSP1, OR4F13P, UBQLN2, H3C6,
ZNF792, PDE7B, MINDY4, RP11-577H5.1, RPL7L1P10, RPL7P21, PCNX1, CD82, RP11-432M8.2, CIAO3, GDPD4, RPL9P25, PANO1, NR6A1, RGSL1, CNP, PTPN3, TOR1B, KL, ZNF702P, PABIR3, H1-0, KHDC1, RP11-52I18.1, RDH16,
PLD1, DUX4L17, BTN3A3, ADAM5, RP11-694O4.1, CHI3L2, RP11-277P12.6, AC007326.1, RIPPLY3, SPATA21, VRTN, JAK1, EPPK1, TNNT2, RP11-796L2.1, MS4A1, HLA-F, RP1-274L7.4, C11orf86, STIM1, C1S, LPIN3, PHB1P6, RP11-802H3.1, HLA-C,
OLA1P3, RP11-455G16.1, WDCP, TMEM165, ANKAR, SLC22A2, FBXO7, FXYD3, RPL21P120, ADPGK, AC004980.9, BORCS6, SEMA4B, TMEM268, ADPRH, MMP3, HMGB1P3, STK17A, TRIM6, IGKJ1, PNRC1, LRRC37A9P, HHIP, TRPA1, RP11-452D2.2,
RP1, MTND5P35, POTEI, CDH15, GALR1, OR8B2, RP11-254B13.4, DEFB108D, LY6E, CYB5R3, TRIM38, PSMD10P2, GS1-466O4.3, IGHV3-50, IGHVII-49-1, RP11-536C10.9, RP4-810F7.1, ELOCP35, AP000358.5, FAM182B, CST9LP1, OR10G5P, MTND4LP2, CTC-339O9.2, ERO1A,
OR2B6, OR7L1P, RP11-583F24.7, SYDE2, MIXL1, RP11-702M1.2, AC106883.1, AC097463.2, HERPUD2, RP11-216M21.1, PIP4K2C, NPAP1P2, H2ACP1, TRANK1, CCDC32, CPHL1P, SYCP1, RP11-428G5.7, SLC52A3, UBTFL9, OPRD1, BTBD7P1, AMD1P4, LINC01347, EYS
